Organism: Homo sapiens
Source: Harmonizome dataset Pathway Commons Protein-Protein Interactions
Set type: interacting protein
Association: protein-protein associations from low-throughput or high-throughput protein-protein interaction data
Measurement: association by data aggregation

Genes (9):
- NRF1 (nuclear respiratory factor 1)
- MTMR2 (myotubularin related protein 2)
- ELAVL1 (ELAV like RNA binding protein 1)
- NT5C2 (5'-nucleotidase, cytosolic II)
- UBC (ubiquitin C)
- SRP14 (signal recognition particle 14)
- EHD4 (EH domain containing 4)
- SRP9 (signal recognition particle 9)
- P3H1 (prolyl 3-hydroxylase 1)

Set: SZRD1
SUZ RNA binding domain containing 1.  (NCBI Entrez Gene Database, 26099)
Link: http://www.ncbi.nlm.nih.gov/gene/26099
